microRNA set: Tbc1d22b
Species: Mus musculus
Database: miEAA, miRTarBase mature

microRNAs (12):
mmu-miR-1b-5p, mmu-miR-329-3p, mmu-miR-34b-5p, mmu-miR-362-3p, mmu-miR-466b-3p, mmu-miR-466c-3p, mmu-miR-466f-3p, mmu-miR-466i-3p, mmu-miR-466m-3p, mmu-miR-466o-3p, mmu-miR-466p-3p, mmu-miR-574-3p
